Organism: Caenorhabditis elegans
Source: Alliance of Genome Resources disease annotations
Evidence codes: IEA electronic annotation

Associated genes (1):
- ced-10 (Ras-related protein ced-10): implicated via orthology, IEA based on RAC2 (Hsa), Rac2 (Mmu)

Disease: immunodeficiency 73b with defective neutrophil chemotaxis and lymphopenia
A combined immunodeficiency characterized by onset of recurrent infections in infancy or early childhood and variable immune system abnormalities including B- and T-cell lymphopenia, decreased immunoglobulin subsets, decreased TCR excision circles and dysfunctional T cells, decreased NK cells, neutropenia, and impaired neutrophil chemotaxis that has material basis in heterozygous gain-of-function mutation in the RAC2 gene on chromosome 22q13.1.
Identifier: DOID:0112061
Synonyms: IMD73B; Immunodeficiency 73B
Parent terms: is a autosomal dominant disease; is a combined immunodeficiency
